Curated Gene Ontology annotations of one organism
Evidence codes: EXP inferred from experiment; IDA direct assay; IMP mutant phenotype

methionine gamma-lyase activity (molecular function, GO:0018826)
- mgl (homocysteine desulfhydrase): enables, IMP PMID:15574935

encapsulin nanocompartment (cellular component, GO:0140737)
- enc (Type 1 encapsulin shell protein): located in, IDA PMID:19172747; located in, IDA PMID:7986050; located in, EXP PMID:29166561
- CXR29_00095 (Dye-decolorizing peroxidase): located in, IDA PMID:19172747; located in, EXP PMID:29166561; located in, EXP PMID:27355101

Organism: Brevibacterium linens
